# BRD4 (bromodomain containing 4) (part 6 of 6)

Organism: Homo sapiens
Source: TFLink, small- and large-scale evidence

Targets, continued:
ZNF561, CADM2, HSPA1A, TANC2, PIKFYVE, UBR1, TSPAN5, COL5A1, BPIFB6, ADGRD2, APOBEC3H, CD302, RALA, ATP7B, DHRS7, NCK1, ANKRD17, PIWIL1, NLN, WDR7, GPR119, GNG8, PON3, VNN2, TMEM64,
ARHGEF17, KCNN4, IGHJ1, MT-ND4, KRTAP9-9, MICALL1, APOL1, CKS2, CDH3, MAGEC3, DIS3, SLC40A1, SCYL2, RNF10, EPM2A, SLC51B, KCNJ6, NAPA, SQSTM1, ZNF816, ACACA, EDA, PHPT1, RNASE3, DHX15,
IGKJ5, ARHGAP5, ZNF319, KRT10, KIF1C, ROGDI, TBCK, LRRK1, KIFC3, EVPLL, OR4C16, SLC44A4, H1-7, MARCHF8, CNR2, TRIM69, ZNF831, DHDH, SPON2, RDH13, SLC9B1, ATF3, INHBC, SEMA3B, TRNAU1AP,
AP3M2, BOLL, CPB2, FAM53C, EEA1, GGT5, VPS36, SYNCRIP, CRHR1, PIK3R2, ATRX, HSPA5, ULBP2, CERCAM, MED26, ASPN, LIPT2, SLC6A19, FAHD2A, SFXN5, KLHDC8A, PARPBP, PPP1R3C, HTR2B, ARHGAP12,
PLA2G4F, MIA2, FCRL6, PLEKHD1, DLEC1, RBBP6, MRPL24, CCDC192, DESI2, GPR101, DPH3, TEX15, HSD3B2, ANKRD13C-DT, ADSS1, THOC3, ARHGAP36, TMEM156, CHD9, FRMPD1, RSPH6A, PLXNB3, POTEC, BAIAP2L1, MGAT3,
MAGEF1, FOLR1, HMGN5, SLC46A3, HSD17B10, CWF19L1, SOHLH1, ZNF350, ADAM8, VGLL1, GABPB1, TRAF1, KRT74, ZNF180, SLC5A4, ANKRD24, PLAGL1, THRA, IGFBP6, ZNF688, ZNF454, SPHK1, SEH1L, UTS2, ZNF219,
PTH2R, DNAAF11, TRBV29-1, PKP2, NACA2, TCEA1, GMPR, S100A7A, SDC1, PLCG1, RAF1, CCDC9, ICAM4, FAM199X, IGLV11-55, CAPN9, PCDHA7, MTMR14, AARS2, EPHB2, RETSAT, TRAJ10, DGKB, IL17RD, GATA3,
HLX, ZDHHC14, NXPH1, CAPN13, KATNAL2, MEFV, GNB2, NEO1, SPEF1, CD19, YBX3, CARD17P, MROH9, RFC2, ABHD16B, MCM8, LRRC10, LAG3, STX18, ANGPTL2, C4orf50, ASCC1, TICAM1, RLIG1, CD248,
H2BC4, TMEM256, COG7, ARF1, KCNA7, PCNT, RAB42, CPNE9, WDR36, POC1A, TTC14, RHBDL1, RNF181, DYRK2, CD200, DCD, PPP1R1A, ZAN, RPS25, TRPV4, SLC25A5, SLC60A2, SALL4, DGCR6L, HSPB2,
ALB, CYB561D1, FGF8, POLR1F, CCDC18, PGGT1B, LONP1, COX11, LALBA, FOXO4, CAVIN2, F11, ACO2, NUCLEOLIN, HLF, MILR1, PRKCG, RBP4, C3orf86P, ZNF544, FGF13, TSNAX, TWF1, HEBP1, FASTKD2,
GINM1, TSPYL1, DDX18, CCDC63, TPD52L3, ATP11A, FLACC1, PSD2, SESN2, DRC7, SWT1, SAV1, RPS6KA6, GCC2, FOCAD, BICD1, NXT2, SNX22, ZNF100, TEX13C, METTL23, EML4, DEPDC4, TRBV7-3, POMZP3,
RGP1, HYCC2, LTN1, RPL12, TNRC6B, CCDC141, SRA1, POC5, FRRS1, SMARCB1, RBMS3, GLYCTK, BRD1, APLP1, TMT1B, SYDE1, GDPD1, KIF20B, IKBKE, GTPBP10, SH3RF2, C6orf62, SGSH, FAM89A, TRAJ45,
CFP, ZC3HAV1, TRPC4AP, APPBP2, SPEF2, NEDD4L, PCDHGA1, ACAT1, DUSP2, DNAJC3, CHCHD6, CD1B, SPOCD1, GRIN3B, ANGPTL7, EPHA7, ZNF304, MYRF, ZG16B, RASL10B, TRBV2, CENPM, PROX1, PLAA, TSC22D1,
NIPAL1, ELOA, CLCN4, PABIR3, MARVELD1, MSI1, MSN, LAMTOR2, SACK1B, ANKH, MDGA2, GRIN3A, TINF2, BEST1, PLOD1, RBM42, TMEM126A, MSL2, REV3L, CYB5B, KNL1, TAS1R1, SRF, WASHC2A, DDX3Y,
G6PC3, CCDC62, SEPTIN3, GPSM2, CCL8, C19orf18, APOOL, C20orf173, PEPD, RILP, NCAM1, P2RY11, SHC1, PTPN4, CCDC7, GJC2, COL25A1, GRIN1, TUBA3D, ARIH2, PRICKLE2, INAVA, CPEB4, UPB1, TRAV24,
GPATCH2, PRIMPOL, DIPK2B, PPP1R8, CYP4F11, PHF23, IL36B, FAM228B, RDH14, TREM1, FBXW12, CLTA, SV2B, MPEG1, IRAK1BP1, PMS2, CCNE2, POLR3GL, ZNF805, ICE2, ARL6IP1, TMEM233, PPIF, COQ4, LRCOL1,
CENPU, KCNK12, GPR78, GPD1L, NR1H2, PTPN6, NIBAN1, APEH, CHD4, KCP, SLC25A11, IL25, CACNG1, TMEM167B, DYDC1, NTRK1, AGFG2, CMC1, SET, AUH, NECAP1, CLIP2, REPS2, KRT27, CYP4F2,
MRPL2, MRC1, RPS15A, ZC3H6, PALM, GGT7, DDX31, C3orf85, KRT34, MARCO, ZNF717, TLDC2, KIR3DX1, CCDC71L, PRADC1, SOCS6, PPWD1, ZMIZ1, SH3TC2, TRAJ14, GLUD1, TGFBRAP1, BCAP29, RASIP1, TIGD2,
ATP2A2, CFAP300, MRFAP1L1, DYNLL2, GUCY1B1, TTLL12, CARD11, CHERP, YAF2, PLK2, MMD, ETHE1, SAP18, IGLV8-61, GABRA2, ZNF827, CYB561, ANXA7, ARSI, FAM3D, ZNF154, VIPAS39, MCM4, MYO6, OSGIN2,
TEDC2, PCDHB10, AAGAB, NF2, ETS1, VRK2, IGLJ7, ZFX, CNTN4, CTXN2, MAT1A, GSR, BEST3, SLC11A1, YIPF7, PER2, CDCA7, SCD, TSPYL2, SLC25A29, SERPINH1, STIMATE, MARCHF2, TOLLIP, LRRC71,
DNAJA2, PPAT, IL22RA1, CXorf38, LRCH3, SLC25A12, ANXA4, MAT2B, AOAH, TMEM89, TULP4, SNX13, RSPO3, FCHSD1, RAB18, OR6A2, NDFIP2, ADGRE2, UBE2M, MYSM1, INHBB, CA7, FAM156A, CENPC, STAT2,
XYLB, KLHL27, CORO7, BTC, ARSJ, KRTAP4-4, NME9, CPN1, KIAA0319L, FBXO39, COASY, GLRX2, CC2D1B, PRR4, SMIM41, RPL3L, TAF12, LCP1, KCNMB3, SLC3A2, STX2, PLA2R1, SASH3, SDHAF3, ZNF829,
LIN52, SNRPG, NKG7, TM4SF19, LAT, CCDC28A-AS1, SMCP, STK17B, MRM1, PAQR5, KAT7, MAEL, MDH1, FKBPL, CAPNS2, ZNF44, ZNF705EP, PLXNA3, CNKSR3, ENTREP3, CDC42EP2, SPRR4, ZKSCAN5, RRAGB, RNF150,
BLTP1, COL18A1, H2AC21, SAA4, CRTC3, TK1, RRP7A, TXNDC15, CCDC158, MAGI1, SYNE3, TVP23B, KRTAP27-1, IQSEC2, NLRC5, IL18BP, ZCWPW2, WDR54, CCL27, KDR, TTC6, FKBP3, SPSB2, TSTD3P, YIPF6,
LRWD1, GBP2, CASP8, RPL5, GAS6, TRBJ1-6, POLR2C, EMP3, UTP18, ACHE, NLRP4, RICTOR, CST5, MAMDC4, GSTM1, TP53BP1, PRCP, PEX16, OTOR, SLC5A7, RNF222, CTLA4, KRTAP3-3, ABTB1, STATH,
CABP1, ATP1B4, DUOX1, GBA1, CMTM3, KIF3A, WIPI1, DOLK, RBM28, ZNF23, GOLIM4, RHOXF1, TBC1D24, COQ10B, GTPBP2, COLEC10, NAALADL1, STIP1, TPPP3, PTP4A2, ADAM12, SVEP1, CRYZL1, ST3GAL5, CSTPP1,
FBXO28, TXNDC17, ZNF641, HEXB, ZNF467, TAB2, MEAF6, GATAD2A, PTH2, SLITRK5, DZIP3, CD6, CADPS2, ABHD15, SMYD5, IGFL2, CGAS, GAD2, PRUNE2, DRC4, CYP2C8, PPIL1, ZNF589, ULK4, OR5B2,
FAM20A, NOTO, PPP4R1, P4HTM, PCID2, CFAP141, C17orf58, ADGRL1, CCDC180, CCR3, STK38L, KNCN, CTCFL, PLPBP, GPR158, CCDC91, FAM174A, ACLY, CRISP2, C12orf42, CYB5A, AK3, KRTAP2-3, AMER3, ADRA1D,
TRAFD1, CNTNAP2, TMED1, ZNF541, UCN2, EFCC1, MCM7, FOXL2, DEFB118, USP16, ZNF84, LAMB3, VTI1A, STX11, ZNF45, IFRD2, ZNF585A, FAM168B, OR13J1, NFIX, AP1G1, ARCN1, HS3ST1, LOC440313, COL4A1,
ARHGEF4, PHGR1, TSPAN1, CLPB, LASP1, TRIM72, OR2I1, SERTAD3, TRIT1, RALGPS1, KATNIP, L3MBTL3, TRAV30, C9orf78, SRI, SPACA4, AGRN, ZFHX4, FAM180B, SORCS2, SLC28A2, RPS23, USP1, RGL1, SCGB1D2,
GCHFR, BTNL2, VARS2, OSTC, HOXB2, MTIF3, TTC22, ZNF571, LCE3A, GRK1, UBAC1, RBKS, ADCY1, NBPF14, TYSND1, NKX2-3, B3GALNT1, PRPS2, SLC52A1, SEMA4A, SOX15, CYP3A5, ADCY7, MIMS2, AUNIP,
OR5J2, LIPC, GSC, KRT83, ZNF273, PTGR3, ITGB2, LITAFD, IGF2BP2, RPL9, ZZZ3, ERBB3, IGSF22, CELF4, ELAC1, SLC25A13, DNAAF8, ALAD, ROCK2, ZNF784, PCM1, RIMS4, MED22, EIF1AD, FIP1L1,
CCDC24, PIK3AP1, ALDH1L2, HAGH, TEN1, ADH1B, PIP5K1A, HEATR6, FBLN2, IL17B, CLEC19A, HELLS, ATF5, SIX5, TTC8, TFCP2, SKAP1, SAMHD1, SERP1, PTPA, TRAJ47, KCTD2, ENTPD6, DTD1, RPS18,
MRPL44, MAG, DNAJC11, FBXL8, PRPF38A, APBA3, PTP4A1, NOVA2, RGS12, CDC42BPA, TMEM63A, LIAT1, ZNF703, GCAT, WWC1, IKBIP, F10, QSOX2, AXDND1, OSBPL10, HOXA2, ADM5, ABI2, TRA2A, TSG101,
PTTG1IP, FLVCR2, NR2F2, WNT5B, CDK5, MARCKSL1, MIX23, ARHGAP10, SEMA3F, WBP2NL, DDA1, MST1, KRT85, TFAP2A, IQCF6, C2orf80, SPPL2C, HYAL3, GSDMC, LGI2, CEP15, GBE1, ZNF462, PAX6, HMCN2,
EPB41, TRIM51, LIMS1, DCTN5, SYNRG, TRBV7-9, GSTM2, FAF2, RUNX3, BABAM2, SHISA6, THBS2, SH3BP2, PTAR1, SLC9A3, ACTL7B, PIWIL2, PRRX2, CYBB, DYTN, PLK4, AFDN, USP30, CCDC188, CSRNP1,
MRPS24, C9orf57, STAT1, SLC36A4, PI16, KRT20, CPLX3, TFIP11, LYST, GHDC, NDUFA3, TAAR8, NRP2, PKDCC, SLC35D1, THEM5, CGRRF1, TBC1D7, OSBPL7, LOC441493, MASP1, XK, C1QC, TMEM200B, VWA3B,
ASPSCR1, GNMT, PTP4A3, ZNF449, ACSL4, POMC, LARP7, RPTN, TMEM95, RPL14, GABPA, ASRGL1, NKX2-2, LYPLAL1, IL21R, KLRC1, CD274, VPS50, AARSD1, TTLL9, SEZ6, GTF2H1, DBT, RIBC1, DLG4,
TROAP, SERINC1, SRPRA, NIPAL2, CACNB3, RNF208, RPL30, AKAP6, AKIRIN2, CAPN10, CFAP46, SMARCD3, YPEL1, BRAT1, RIT2, HOXB4, SLC2A7, CA6, MYPN, LNX2, TIGD5, POFUT3, HDX, ZNF500, ZNF519,
SLC10A3, AJAP1, RABEP2, SELENOK, CAD, SACK1D, PVALB, PSMD1, CIDEB, TNS4, PTS, DGKH, RNF170, GABRD, AHDC1, PNLIPRP1, VARS1, TM2D1, MTAP, MNDA, KRTAP10-11, CDCA3, MLH3, BRINP2, CGA,
JUP, BCL7A, NAAA, NVL, CHPF, CALHM5, EPC2, GASK1B, BARHL2, SMCO3, TEX14, UCN, MZT2B, IQCN, GEMIN2, RMI2, CDA, FAM114A2, RAD51AP2, ADORA1, KLK14, XAGE3, NCOA5, ARL5C, MIEN1,
TBC1D26, TEKT4, MRPL38, RPS29, PRR9, NRBP2, AADAC, ZNF584, ESPN, PIERCE1, CD200R1, MSLN, PNPLA7, LHX8, DCST1, SLC7A14, KPNB1, LRRC40, MLIP, FARS2, QPCTL, HCLS1, BBIP1, UFM1, CNTFR,
FAM25C, SAMD5, CFAP276, CEP85, PCDHA11, TRPM5, NAA10, NDUFV3, SERINC5, FAM110D, PCGF1, KCTD12, ABTB2, C1QTNF8, GJD3, TRIM54, ARPC5, UBE2N, ADISSP, CCDC69, ITGA6, GSDME, AKR1C2, HUS1B, MDC1,
LRTOMT, ADAMTSL1, ATP4A, ZNF625, CSRNP2, TMC6, BLNK, GALNT7, HMX1, SP140, IGFBPL1, PTGDS, CACNG5, PRPF38B, ICA1L, CLEC20A, MT2A, HSD17B3, MYRFL, KRT222, RBP5, DNAJC1, MFGE8, TRAV9-2, PBX2,
PRAME, ARPC5L, ARID5A, G6PC2, ZNF469, GSX1, PLCD4, SLC2A2, CCND1, STXBP3, GET3, ARMC10, FBXO43, PSMD9, PSMG2, SORBS2, ZMPSTE24, EN2, TUT1, SPAG4, PAF1, SREBF2, SLC17A9, TSN, CAPS,
PPY, LHX5, GNPTG, MAST1, THPO, CT55, RWDD1, OR2AJ1, ORC4, COBL, TCAF2C, PYGO2, TRAV14DV4, TIMP1, ERAP2, SORL1, SENP3-EIF4A1, TRBV4-2, P2RX1, SMIM17, COL3A1, TMEM167A, LTF, MPP1, IGKV1D-8,
ZNF780B, TMEM127, MMP2, OCIAD2, INTS6L, PVALEF, RBM11, KCND2, TEK, HKDC1, PDGFD, PADI1, COMMD9, SEL1L2, JAK1, POLA2, CX3CL1, RAB20, VSTM2A, ZNF485, KCNN3, LEPR, FAM24A, MYH6, NSL1,
FNIP1, CDK16, COX4I2, STYX, KLRG2, TEX44, MIP, SAMTOR, TEX22, MT1M, FN1, LMTK1, TAF10, KLHL14, BUB3, RBM44, CMPK1, MOCS3, MBNL3, GJA4, MTX1, PIBF1, HORMAD1, NKTR, SLC1A2,
FLRT3, STRADA, PLEKHH1, ERH, TMPRSS11A, APOL6, AP3M1, BEND5, ZSCAN25, FHL5, ENTREP2, PRG2, MRPL34, BRI3, FCGR3B, CSNK1E, CARD9, GPS2, SIPA1, CTNNB1, STAT3, TMEM120A, CNIH4, GJB7, CNOT1,
FMO1, EXOSC9, EFCAB3, PSMA5, GINS2, FBXO44, DERL1, DRD4, SPAAR, MYO5B, IGKV2D-29, SLC39A9, NDUFB9, CLLU1, DYNLT4, NR2C1, RNF227, EN1, SMIM35, KRABD5, RHOG, NPAT, TOMM20, NEUROD4, FCGR2A,
PTK6, PRDM12, KMT5B, LGI3, CD5, NOTUM, CYP3A43, C5orf34, EPHA2, LAMP2, ZNF85, RAB43, MVB12B, ZNF391, AGTR1, ATL1, GNB5, PROK1, ASMT, SYNE4, ZFHX3, PTX3, ZRANB2, FAM171A2, ARHGAP4,
FRYL, RNGTT, TRBV30, GFPT2, ITK, CYP4F12, CCDC183, CCNK, AASDH, LIPH, SPTLC3, AKAP7, B3GNT3, CHKA, MEPCE, ZIK1, PCDHA5, TNP1, GSC2, FTCDNL1, RNFT2, CCBE1, MALL, SSX3, PFDN4,
HAUS3, HIGD1C, CARS2, PHACTR1, TRAJ59, TMA16, AKR1A1, PDE1A, MCEE, ZNF646, GPR143, PWP1, HDAC3, TMEM275, AMIGO1, SLC35H1, CYP2C9, MAL, SLC27A2, EBAG9, IKBKB, PCDHB13, EGR2, TDRP, NAV2,
DLD, CLPTM1, SMAD1, ORMDL3, NINJ1, ATP13A5, TMEM132A, LAPTM5, MT1X, TLR10, PACSIN1, MYO7B, MRTO4, LAPTM4A, MOB3C, CDKN2B, PRKACB, LSM6, PXDN, TMTC4, IAH1, CLDN24, MTCH1, NTHL1, AANAT,
ZNF503, FZD4, BPIFA1, POU2F2, NT5DC2, SUV39H2, ISCU, COX4I1, MLC1, STARD6, CARNMT1, VIP, ATP9B, PRSS16, TIGD7, TPK1, BTBD3, GPX3, APOD, MTREX, LRRC37A3, DVL3, GMNC, SLC36A1, MBOAT2,
OLFM3, ZNF611, CCDC71, CALHM2, PIK3R3, FAM181B, DCAF13, UBE2L3, HILPDA, FDX1, RIF1, HDHD3, HHIPL1, SLC49A4, PPP1R2C, CEP126, ZNF610, MYL4, ASCL3, AASDHPPT, SMAD7, RTN4RL1, SH3PXD2B, NAB2, AFG1L,
SLC30A1, AGK, DMRT3, IL4I1, ZNF250, ATG16L1, GUCA1B, TIMM50, DHX30, RIC3, CHST7, SCN8A, TSEN34, F13A1, HSDL1, AMN1, FATE1, RAP1A, TMEM248, APRT, URAD, STARD3NL, RPA3, FDXACB1, PREX2,
PTPN22, HLA-G, TEX29, FZD1, IL1A, HMSD, LRPPRC, NGRN, IMP3, NME5, VOPP1, TRIM60, TTPAL, TMEM258, KCNG1, GANAB, HMGN4, ILF3, MRPS5, VAMP2, BCL3, ARHGEF16, ATG4C, IFNA2, ATP8A1,
SLC41A1, NOAZFP, ZNF678, ZBED3, CRIP3, FANCF, STEEP1, ZNF98, TAPBP, JAKMIP1, MT-ND3, GABRA6, H3-7, CLCNKA, AK1, KIFC1, FFAR3, MFN2, PAEP, NDFIP1, WTIP, ZBTB4, CEP250, LGALS4, CEP128,
C2orf81, KRTAP10-9, PCBD2, NPR1, ZNF311, TSHR, RNF103, MTMR7, CDC42BPB, DENND2B, DAXX, TRAJ57, SLC2A4, RPL10L, STX1A, MRPL30, GOLGA7B, ZFP57, AHI1, ST3GAL1, PSME2, COQ8B, FOSB, OOSP4B, HHIPL2,
ZBTB7A, CLBA1, METTL18, PAN2, PTGR1, DGCR2, XAGE2, ZCCHC10, ODAD1, RAD54L2, UTRN, DNAH2, MAZ, USP19, LARP6, TUBB4B, OPA1, STBD1, CNTN1, TM9SF1, ZMYND11, LSP1, PCNX4, SOHLH2, DPP9,
SYS1, MCCC2, TRBV6-8, COX6C, ZNF521, CHUK, GCNT3, BLOC1S5, SYNPO, MANEA, SLC30A4, STK25, CCDC83, CYB5D1, POMP, TBC1D4, COL7A1, TRPV6, PCDH11X, PRNT, NHLRC1, EEF1A2, DISP3, CDRT4, SLC35F6,
ESRRG, IL27RA, SCUBE2, GAL, AHCY, MATCAP1, MMP9, SEC16B, RPS8, ARHGEF11, UBC, SLFNL1, HOXC13, QTRT1, PTPN18, CELF1, SLC16A11, NF1, ZNG1B, PLAGL2, GPR27, BCS1L, OR13C3, TSPAN17, SLC35F2,
PRDM5, ANKRD13D, OR3A3, OR51E2, PDCD2L, ABCA1, B3GAT2, TRBV24-1, BTBD6, FNTA, LYPD8, GATA5, FANCC, SBDS, BNIP1, VTN, DOT1L, GLI1, KCNH8, HDIP1, AHCTF1, UBE2K, MAX, RANBP17, DUSP18,
N4BP3, IL33R, NOXO1, FCN1, ALPG, LILRB2, MOB2, FBXO34, NKX1-1, SLC39A11, RBX1, GDA, RGS22, CYP4V2, TMBIM4, RAI14, OR6Q1, CMTR1, TRPM3, TBL1X, VSX2, BTN1A1, ATP6V1A, CEACAM21, NBPF9,
CHIC2, RGS9BP, WFDC10A, HNRNPH2, RAD21, NGDN, MTARC1, CD3G, COL4A2, GTF3C1, RPL4, MISP3, FAM186A, CFAP210, TSPAN2, ATXN10, TENT5B, ABHD18, METTL2B, ZSWIM5, LNPEP, VPS13C, KIAA1586, SPSB3, TRBV27,
DPM3, SBK1, AADAT, IGFL3, KRT4, AGBL1, MMP16, FDX2, TIAL1, GLI2, DDX4, NR2F6, ADAM23, G3BP2, UBL3, SETD4, NTAN1, TPSG1, MECP2, NECAB1, MAGEB6, ARMH2, ZNF468, H6PD, POLR2J,
PRDM10, ARHGEF39, GK2, CIMIP2C, KRTAP5-8, ATXN2, BBS12, TTF1, SBK2, PLA2G2D, XPA, RNF17, ZNF277, TSSK3, CPNE8, PABIR2, GFRA3, NDP, SYNJ2BP, RGSL1, CLPX, ETS2, ADARB2, BPIFB2, MTX3,
SLC46A1, DMAP1, WIZ, SP1, SOX1, CDHR1, CFAP96, UBE2V1, PAK6, SERPING1, TRIM71, CDH16, KDM8, CLCA2, ZNF839, SQLE, PKD1L1, TP73, ADCY8, GLYR1, TMEM216, IGLV1-51, MZT1, OTUB2, EXOC6,
HNRNPA1L2, PRMT3, GGT1, ENG, PSMB1, SSR3, BARHL1, ACAN, NEDD8-MDP1, UHRF2, SPATA32, TBX15, IPMK, OR6X1, FAM107B, CHD5, SSH1, BHMT, DRC3, ATP5F1EP2, HLA-A, CENPP, CALML3, PANK4, NDUFV2,
VWA5A, HS1BP3, MED24, RAET1E, CFAP36, DSP, AKAP11, EDC4, MAGEB17, PTHLH, VPS13A, GNAI2, GPNMB, EDN1, MID1IP1, CCDC59, HTRA4, TRAJ54, BAZ2A, MIB2, TNNI1, CFAP52, ADHFE1, MTR, MBTD1,
CENPN, EPS8L3, TFEC, SCNN1A, FZD5, TMPRSS12, PJA1, ALG13, ADSL, TGS1, TGFB3, PAX2, PEG3, AKAP12, AKAP8, ATG7, PAQR7, SLC38A5, HIPK3, ABCC11, CLEC11A, OBP2B, CD1A, SLC25A17, PSMA2,
SPATA16, HOATZ, TRIP13, HPS6, IFNA16, STYXL2, ISG20, KMT2D, SLC35B2, HS3ST5, PDE6C, TGM4, JUND, FRMD4B, FBXL20, CELA3A, SACK1E, SASS6, TRAPPC9, SLC7A5, ARK2N, GP6, SLC17A2, IGLV5-45, CHCHD3,
ZC3HAV1L, NAA50, SOX13, ZNF501, SEC14L2, CNMD, KLF4, LMAN1, PLEKHN1, STK32B, DOK3, TMEM231, NKX6-1, EXOC4, OR2L8, ADAM10, H2BC12, ADTRP, ZEB2, BTBD1, ANKRD1, CIART, RAB9B, UBQLN1, DUSP3,
SCN2A, OGFRL1, MLLT10, MPHOSPH6, GLDN, C8B, CDC7, DCK, UBASH3B, IER3IP1, PCDHB6, NDUFAF3, WDPCP, REL, CYP4A22, EIF4G3, GNL2, SLC52A3, FIBCD1, ENDOU, HBG1, PADI2, RARS1, C1orf122, CDV3,
DPM2, PCDHB9, TMPO, CELF2, MYDGF, PCOLCE2, LRRC45, TMEM174, SRPK2, CHRNB1, ZNF280D, JSRP1, FHL3, KRT5, C1orf53, IFITM5, PTGS1, TBL1Y, TCEAL9, CDHR5, CCT6A, JADE1, PDK3, ZC3H12B, KCNQ5,
ZNF184, SH3BGR, HLA-DRA, SERPINB8, TUBB6, OR5B21, ADPRHL1, NTNG2, PROSER1, ACOX2, SIRT2, ASNSD1, FAM151A, CLDN25, ACVR2A, KIAA1217, KCNQ3, ATP2A3, CETP, PAK1IP1, SMAD9, PLA2G2A, CPED1, TEX30, TTYH3,
HTR1A, KLHL3, ATP8A2, CCDC134, RAB14, SLC38A8, CKM, ANKRD39, ZNF502, KAT2A, ST6GAL1, TM6SF1, RNASE8, PIGY, CLEC7A, DCHS1, DYNLT3, MRPS28, MRGPRG, TMEM191C, GNL3, ARL17A, MTMR11, HDAC8, ALG1,
NEK2, IRX3, STK4, USP11, VDAC2, ZNF879, TLCD3B, CCNB2, TAS2R8, NR4A1, LGALS12, ZBED8L, GABRA3, ADGRG2, ZNF385C, RNF168, PSMD10, EXOG, SEMA3G, PDE1C, ZC3H11D, FOXO1, PCDHB2, SCGB1D1, LINGO3,
UBE2B, METTL6, TNC, NSDHL, LCN9, TMX1, TP53I3, TMEM132D, CHRNG, FABP3, PHKA1, ANAPC11, MRPS23, ARHGEF18, FKTN, ABCA9, KCNJ8, MEI1, PRAG1, PRPF19, H1-4, PTCD1, TRIM74, INPP5F, PSMC3IP,
TNFRSF19, SUCNR1, FAM229A, IRAK1, THRB, CHRNA6, TMED5, SZT2, F7, PSCA, SEC22B, ZNF546, ARC, ITGA4, RNPEP, U2AF2, DUSP23, NEK7, LMNTD1, CERT1, FOXC2, NBEA, SLC9A4, LPGAT1, POLG2,
LYLDT1, NUDT11, PIGC, MED1, KIF26B, SPTBN4, ZNF366, IGLJ4, PGBD2, ZNF750, COQ8A, PCNX3, COPS8, ZNF718, MTRF1, TMEM268, NKPD1, ITGAX, RIMKLB, CALB2, HMGN1, ICOS, MYO1A, RALGAPA1, HMGB1,
MOK, UNC5C, DHTKD1, FBXO11, DAZAP1, ZNF410, ZNF358, TEX52, TRBV15, CRLF1, ABCA12, C4orf17, GPC1, SGCA, LINC02881, TBC1D16, NSFL1C, MGP, SACS, COL2A1, MMP21, DDB1, CES3, MIXL1, KLK2,
WNT4, TMC3, ATL2, GNG12, KDELR3, ARHGEF6, KBTBD11, ATP5MJ, TYROBP, SCARA5, ATP6V1F, KRT18, REX1BD, KLF8, PUS10, FGFR1OP2, CIP2A, RNF223, COL11A1, KRT84, PASD1, SPIC, ATAD3A, TMEM210, BAHD1,
ALG1L2, SYK, NRROS, WDR49, POMT2, HECTD1, ZBTB44, PROZ, CLEC3B, RYK, ZNFX1, UPF3A, RC3H1, NOL10, PRXL2B, CFAP161, NRAS, GPX5, PHACTR2, JMJD4, TDRD12, CANX, DDT, PPP3CC, PASK,
ABCF2, ARSL, PALB2, PLRG1, ADARB1, IER3, NXPH2, TRAV12-1, MRPL3, ODF1, TPH2, SPRTN, HMGB3, MRPL33, SPNS3, DBR1, PCDHAC1, SLC45A2, MAGEL2, ZNF236, ME2, SEC61A2, TUBGCP5, HGH1, BTAF1,
FBXO16, TMED4, LSM8, RNASEK-C17orf49, TNFRSF9, GSKIP, LLGL2, RNF215, TMEM26, GAMT, AP2S1, PLPPR5, KHK, TBL1XR1, SUN2, GSTM4, TBX20, TMEM42, PEAR1, GABRE, PPP6R2, STOX2, KLHL31, TIFAB, C4orf36,
RPN2, CSF3, TMEM244, DMRTC2, NDST3, GC, MARCHF11, FCRLB, MET, VHL, EXO1, NBL1, ATP8B1, LRRC43, TMEM145, GRM5, GNL3L, SLC25A10, PCGF5, CSF3R, TRAV36DV7, C15orf62, WIPF1, JRK, CEACAM18,
KCTD5, NAA35, CHCHD5, HADHA, APLN, ELOA2, CENPX, TBC1D22B, CACNB2, CSGALNACT1, TRAJ36, TRIM58, DNTTIP1, SRSF8, ATP6V1B1, SDF2, GPRASP3, SLC25A38, DMBT1, TMCC1, CBR4, TRIM2, ARID4A, HNRNPA0, KRTAP5-5,
QKI, H1-10, RAX, RHOF, GLRX5, TRBV14, ABCD3, WHR1, FBXO6, NUP210L, ZNF532, ZDHHC3, MT4, EIF3I, TRIM25, SUZ12, NCBP3, DCX, PRLR, RAD21L1, SEZ6L2, NOVA1, TBC1D13, TRAC, CDCA5,
MAP4K2, NCAM2, SCYL3, WDR46, ZNF24, KDM5C, UROS, SVOPL, CHRNA9, EXOC5, SNRPD3, TRMT1, P2RY2, ARHGEF5, PNCK, TMEM62, FTO, PDE1B, SRP19, RTN2, FGF12, H2AC25, ZDHHC21, ALG8, CYRIA,
ERGIC1, MLEC, MXRA5, GPR12, TAGLN3, MLLT11, CST1, PRDX2, CCL25, TLCD1, CSE1L, GPR50, ELOB, NMBR, FBRS, TAF1D, ISOC1, PHF14, CWC27, ENHO, IGHV3-15, TMEM185B, SLC35B3, CEP164, MAGOH,
TJAP1, CXCL3, ALX1, INPP5K, ZNF420, INSL3, JAML, FBXL7, NOP2, CLCNKB, ERICH1, CLEC4D, FAM13B, GLT8D2, FER, SHLD2, INTU, FXYD2, GAL3ST3, GTF2H4, ARMH1, UBE2QL1, DOP1A, KLF1, PSENEN,
TAL2, RHAG, OR13C8, TP53I13, DLL4, KIF21B, MYG1, SBF1, ARSK, GAP43, LDAF1, TFDP1, PCNA, AS3MT, UNC50, PAMR1, GJA3, RNF175, LRRC56, GABRA1, RAP1GDS1, NFKB1, SCOC, SH3BGRL3, NCOA4,
MIS18A, CEP290, SOX18, XBP1, ODR4, TNFRSF12A, KRTAP19-3, DCDC2C, CCDC87, LTV1, PRAMEF20, TAS2R60, BDP1, TRAJ3, ERICH5, KHDC1, MIF, GRIA3, ITIH1, TAS2R5, CHPT1, LRRC28, CAMK2N1, RGS3, GABRP,
TMEM141, UTP23, FOXP2, PPP4R3A, ZKSCAN1, TEX12, ZNF788P, LONRF1, NPIPB2, ERRFI1, EZH2, EXTL1, NDRG3, MYRIP, CNDP2, NUDT12, RING1, ZNF709, GYPE, SLC39A8, CBX8, SERPINA5, ADGRV1, ARHGAP39, CTRC,
HEY1, LINS1, SYNDIG1, GCSAM, S1PR2, ZYG11B, NTAQ1, CXCL16, TCP10L, ZFP42, SLC22A10, GZMB, KPNA3, E2F3, HRAS, KRT7, LPO, GPR85, SELP, COX19, GAREM1, ATP6AP1, APOA1, CD1E, PC,
ADAM18, PARP3, SLC51A, DSCR4, SIAH1, UPK1A, UBA52, TWIST1, SHCBP1L, RFK, COXFA4L2, MACIR, PCSK4, ONECUT1, LDB1, SMARCA5, JAGN1, PEX5L, SLCO6A1, SHROOM1, PCDHA10, ENO3, PLCB3, SPOPL, H2BC9,
FBXO30, TRGV11, TMC2, UIMC1, SUMF2, JAK3, PLA2G15, BEX5, TICAM2, ASPH, CATSPER2, EI24, DENND4A, RTN4IP1, KLF7, C8orf48, WFDC11, TGFBR3, TIMM21, DCPS, ORMDL2, SLC19A2, FICD, ATP5F1D, ZNF700,
AOX1, CMA1, KRTAP10-6, ZBTB24, ANKRD34B, SOWAHB, MRPL41, SMARCA4, LRRC37B, COL28A1, ARHGAP45, TUBGCP2, TSPAN12, TPD52L1, GARIN1A, SELENOW, EIF2S3B, CATSPERT, CFI, CCDC61, TOPAZ1, NOM1, ACP2, IGKV1-6, EYA3,
ASAP3, SPDEF, LY6G6D, TNR, IGSF23, TMEM59, PPA1, SLC15A3, PITPNM3, JMJD6, UHRF1, OR7C2, AICDA, ZBTB12, SETD9, DTWD1, BID, GAA, PEDS1, RMDN3, IRX6, IGKV6D-41, ALKBH5, NOSTRIN, BST2,
RPS10, ZNF383, TMPRSS4, CD109, C3orf80, PRSS33, CHRNE, COPE, GLT1D1, CALU, MOS, LMO7, GOLPH3L, CAVIN3, DYNC1I1, SLC18A1, SLC38A6, DIO1, TNFRSF1B, ANKRD28, GALE, KLHL1, ACER1, SOD3, PRPS1,
BORCS7-ASMT, PLPPR1, HOXC8, ZBTB40, SSU72, IGHV7-81, SOST, AKR1C4, S100A8, CNOT7, KCNJ11, ANKS1B, EEF1AKMT2, DAPL1, PCDHB12, CCAR1, PRR14L, CA5B, NDUFS3, ZC3H18, CALY, SCP2, RTL9, SPATA4, LAMP1,
IL38, SPTBN1, BPIFC, ISG15, RIGI, ZNF8, SPATA31E1, SLC10A5, RPS16, SOWAHC, TAGLN2, CRIP2, C1GALT1, PRSS38, NOC2L, CYP2J2, MAGEC1, ACSS2, DNAJB2, ZNF257, CHMP2A, ZNF536, LIN37, RNF38, TIGD1,
RGPD8, BNIP3, PAK2, ALDH2, KRTAP12-2, NUP43, CECR2, BCR, AKT1S1, IGHV3-64D, TREML4, GTF3C6, CDKN1B, NAA40, STIMATE-MUSTN1, ZNF286A, H4C1, TUBGCP6, TPRX1, TMSB10, BBS5, ATP2B4, KIF25, CORO1A, WRNIP1,
RAB12, TPX2, SDHA, KIAA1328, CMTM7, KLHDC2, EXOSC1, HOXD12, ZNF483, KMT5A, HDAC11, CCDC200, SLC17A5, ASAH1, SPATA12, TRAJ19, PNLDC1, TCF15, DDX39B, ZNF605, TASP1, HIVEP1, SYNGR3, RAB21, GRIK4,
SLC22A23, MEIOB, FMO3, EBF2, UNK, TNMD, LCE2B, EFNA1, NDUFA11, ACVR2B, HNF1B, TBC1D2, CCDC68, SMNDC1, KRTCAP3, TYRO3, PHACTR3, P3H4, DRC10, HMGA2, VAPB, POGZ, ZNF530, CRLF3, NOTCH2,
GNB1, ABRA, PLEK, UGT2B11, NOL4, WDR75, KCNQ1, TENM3, TRPC6, C14orf119, PUM1, SSX1, IL20, POLR2F, FHIP1A, TLX2, KPNA6, CDCP2, GPR75, ANG, INTS1, MMRN1, PDK1, LCE4A, SVIP,
KRT13, TNFSF14, AMDHD2, MGME1, COX7A1, SF3A3, PWWP3A, TRAJ39, BMPR2, SLC39A14, CCDC197, FUT6, STAM2, METRNL, NDUFS7, TTC16, PIP4K2C, CERS3, BIRC2, RNF113A, CDC34, MED16, KLHDC9, PAXBP1, PRAF2,
MTMR9, PAPSS1, CLEC6A, SPATA31F3, EEF2, LRRC17, TMPRSS5, COL16A1, OPN3, SPTBN2, RBPMS2, LY6K, CTDSPL2, MBD6, LENG8, RBM23, MDGA1, TAF5, ZHX2, ERO1A, RASAL1, TSLIG3C, ANAPC13, DRC9, PEX7,
FBF1, WSCD2, WDR44, PYGL, CERS1, MCL1, HAVCR1, MTMR4, UTP6, COA4, USH2A, ZNF486, ADSS2, CASP4, TMEM69, FIGNL2, GNG11, PAQR6, OPRK1, ZNF343, WDR35, RPS9, FGD3, NIBAN3, CCM2L,
LACTB, EIF3J, TAAR2, ACTA2, HIGD2A, NUDT7, ZNF253, SVIL, AP3D1, C1orf162, ADGRF1, MAGEA8, MMP12, HNRNPA1L3, CNOT10, PEX1, HSP90AB1, CYP27A1, SH3PXD2A, FAM161B, CHRM1, RHBDF1, ADIPOR2, KLHL36, TNN,
RRN3, MMGT1, FJX1, NPW, PRKAA2, RAMP2, MAPKBP1, KDM2B, CARD10, SEPTIN4, MROH6, ZFP30, MMP24OS, ZNF568, PLA2G4C, ARHGDIA, SLCO1A2, GCNT7, ANKRD20A8P, PTGES3, GDAP1, IL4, CDKN2C, GZF1, KIAA1143,
HEPHL1, C3orf52, CTR9, RIT1, PPM1N, CRIP1, CCDC51, PGLYRP2, MMP7, LPIN2, GJB1, TLE2, LIN28B, SCAND3, PANX2, UBAP2L, HYAL2, TRAV13-1, C19orf12, TWF2, RPL32, LOC102724159, ZNF286B, IFI6, ADCY6,
ATF6, ACCSL, PFDN5, LNP1, LYZ, PTPN2, IRS1, TNFRSF4, DNLZ, KLHL34, AKR1B1, UBE2D2, TBC1D25, C16orf95, ZBTB1, OR10D3, PAPOLA, COL23A1, DDX25, RARB, GPR153, PTF1A, TENT5C, SLFN5, MRPS17,
HMBS, ASB18, CGN, TOP1, LILRB1, GRAMD4, RAG2, KRT6A, PCDH7, KCTD10, ZBTB8B, TAC4, CCL19, MEIKIN, OR6F1, FBXL9P, SLC30A9, SSR4, PET117, GRID2IP, LAD1, TRGV10, GJC3, SLC2A14, GPR183,
NEDD1, RANBP6, POTEH, ODAD3, NGFR, SWI5, RGS7, ARL6IP5, PLEKHA1, SAA1, UPK3B, CHPF2, CITED2, EML1, LRRC7, CD52, TCEANC2, ABCC3, GRHPR, TMEM170B, PDCL3, RIC8B, PAAT, EIF2AK4, MICAL1,
VPS26C, CCNI2, CBLL2, PTER, FAM178B, ZNF19, CCSER1, THOP1, CCT3, IP6K1, SAR1B, RBM26, NODAL, ATP5PB, GPM6A, KLHL13, ZXDB, GP5, ANXA1, TBXAS1, EFNB3, C8orf82, ASXL2, LTBP2, ARHGEF28,
HINT2, ASH1L, DUS3L, STEAP1, ZNF606, TTLL13, SCARF1, CDH15, ADAMTSL5, ZYG11A, ZNF570, ZNF804A, CLDN10, PNMA2, GNAI1, TTC39C, ZNF618, RAD51C, MXD3, ATG3, KLHL29, MBP, MYOT, DDX23, TM9SF4,
PMPCA, SLC38A1, DEFB134, DLX5, ANAPC16, MRPL1, COLGALT2, RNF130, ZNF260, MACROH2A2, NPR2, CRTAM, KRTAP1-1, EVA1C, PRCD, ADPRS, IFT81, DNAJC17, ANO6, CCR9, FAM13A, R3HCC1, GALT, OR2A7, SLC16A9,
ADAMTS15, TTLL1, RGS18, PARK7, ZCCHC7, POLR3D, PDGFRB, EFNA3, ANKRD42, GP2, PTGER4, STXBP5, PSRC1, STK39, PPIB, PIGB, CFAP43, FAT3, ZNF512, C4orf54, CYTIP, ZSCAN12, KLC1, CFAP68, ERCC4,
CHRNA4, ESRP1, MMP13, ANKLE1, MAP1S
